PMC8220302-mmc2.xlsx-Enriched In PPAR activation-T Gene Names PPARA
Homo sapiens, Enrichr library Rummagene transcription factors

Study: PMC8220302
Set type: gene sets mined from supplementary tables of open-access papers
Resource: https://rummagene.com/

Genes (181):
LARP1, PRDX1, DDX18, MCM2, RPL34, MAGEB2, IGF2BP1, RPS14, RPL19, AHCTF1, RRP12, NIFK, SRPK1, DDX27, EBNA1BP2, RAN, MCM6, HMGXB4, GTF3C5, ESF1, ABCF2, TAF3, CACTIN, HNRNPLL, RPS8,
ARHGEF2, NOC3L, SDAD1, RPS23, CEBPZ, RPS26, KPNA2, ETF1, RBBP6, SUPT16H, FAU, NAT10, RPS17, TAF2, FTSJ3, MACROH2A1, UTP14C, REXO4, SRRM1, RPS3A, RCC2, DDX21, LRRCC1, RPS27, RPL21,
HSP90AB3P, RPL15, BMS1, RPL36, TCP1, ABCE1, MAGEB1, ZCCHC17, SRP14, H1-2, XPC, CCT4, NOM1, SLC25A3, RPL37A, RPL38, XRCC6, MAGEB4, IRS4, EIF5B, PRPF40A, TCOF1, NCAPH, SMARCA4, ABCF1,
RPL27, LYAR, VDAC2, RPL8, BUD13, KNOP1, AP3D1, RPL29, TMA16, HEATR3, SLC25A11, RPL37AP8, DDX52, ACIN1, RPS26P11, CDCA2, FRG1, DDX54, PARP1, RPL18A, POP1, DDX46, RPL9, TUBB6, H1-3,
RPL7, AP2M1, PRKDC, NUP133, RSL1D1, U2AF1, RRP1, DHX40, BAZ1B, ELOA, RPS11, RPS25, UTP14A, SON, DDX56, BUB3, DDX5, DDX17, RSBN1L, RPL11, RPS19BP1, TMEM263, ALDH18A1, NSUN2, NOP56,
PAK1IP1, PGAM5, NOP58, BOP1, RPS20, DLGAP5, HP1BP3, NOL6, GTPBP4, RPS7, HNRNPM, SND1, PSIP1, H1-0, RPL23, MYBBP1A, GNL2, HEATR1, XRCC5, DHX37, RPL22, H1-4, GNL3, PRP4K, DDX24,
ABCF2-H2BK1, MCM7, DDX10, DEK, RPL28, TUFM, UBE2V2, RRP1B, BCLAF1, EIF3D, NOP2, DHX9, SLC25A5, TSR1, BBX, RPL14, DHX15, RPS16, RPL4, RPS6, RPL13, RPS4X, H1-10, RPS9, SRP9,
RPL18, DDX55, HSP90AB1, SART1, RPS3, RIOK1
